autosomal recessive nonsyndromic deafness 113
Rattus norvegicus, Rat Genome Database disease ontology annotations

An autosomal recessive nonsyndromic deafness characterized by postlingual progressive hearing impairment that has material basis in homozygous or compound heterozygous mutation in the CEACAM16 gene on chromosome 19q13.

Identifier: DOID:0111636
Synonyms: autosomal recessive deafness 113; DFNB113; Hhearing loss, autosomal recessive 113
Parent terms: is a autosomal recessive nonsyndromic deafness
Evidence codes: ISO sequence orthology

Genes annotated directly (1):
- Ceacam16 (CEA cell adhesion molecule 16, tectorial membrane component): ISO from OMIM
